Organism: Homo sapiens
Source: KEA3, PIPs library
Content: binding partners predicted by PIPs

Interacting proteins (7):
- STAT5A (signal transducer and activator of transcription 5A)
- PDGFRB (platelet derived growth factor receptor beta)
- H4C1 (H4 clustered histone 1)
- PTPN2 (protein tyrosine phosphatase non-receptor type 2)
- JAK2 (Janus kinase 2)
- EIF4E (eukaryotic translation initiation factor 4E)
- STAT5B (signal transducer and activator of transcription 5B)

Kinase: MAP3K9 (mitogen-activated protein kinase kinase kinase 9)
